HP_GASTROESOPHAGEAL_REFLUX
Homo sapiens, MSigDB 2026.2.Hs, Human Phenotype Ontology

Gastroesophageal reflux. A condition in which the stomach contents leak backwards from the stomach into the esophagus through the lower esophageal sphincter. [https://orcid.org/0000-0002-0736-9199]

Exact source: HP:0002020

Members (540):
AARS1, AASS, ABCA3, ABCD4, ACADVL, ACTL6B, ADAMTS2, ADAMTSL2, ADAR, ADAT3, ADGRG1, ADNP, AFF3, AFF4, AFG2A, AGO1, AGO2, AGR2, ALDH18A1, ALG12, ALG2, ALG8, ALG9, ALMS1, ALPK3,
AMER1, AMOTL1, AP3B1, AP3B2, APC2, ARCN1, ARF1, ARFGEF2, ARID2, ARNT2, ARSL, ARV1, ARVCF, ASCC1, ASCL1, ASNS, ASPA, ASXL1, ASXL3, ATAD1, ATL1, ATL3, ATN1, ATP11A, ATP1A2,
ATP1A3, ATP6V0A1, ATP6V1A, ATP6V1B2, ATP7A, ATP9A, ATRX, ATXN7L3, BAZ1B, BICRA, BLM, BRAF, BRD4, BUD23, CACNA1A, CACNA1B, CACNA1C, CACNA1I, CACNA2D1, CAMK2B, CAMTA1, CASZ1, CAV1, CCDC22, CCDC47,
CCN2, CCR6, CDC6, CDK13, CDK19, CDKL5, CDKN1B, CDKN2B, CDON, CEACAM3, CEACAM6, CELF2, CENPT, CFTR, CHAMP1, CHD7, CHMP1A, CHRNA3, CLCA4, CLCN4, CLIP2, CLP1, CLTC, CNKSR2, CNTNAP1,
COG7, COL13A1, COL1A1, COL2A1, COL4A5, COL4A6, COL5A1, COL5A2, COL7A1, COMT, CORO1A, COX11, CPLX1, CPSF3, CREBBP, CRIPTO, CRLF1, CSPP1, CTBP1, CTCF, CTHRC1, CYFIP2, DALRD3, DCTN4, DDB1,
DDC, DDOST, DEPDC5, DHCR7, DHDDS, DHRSX, DHX9, DISP1, DLL1, DMPK, DNAAF4, DNAJC30, DNM1, DONSON, DOT1L, DPH5, DPP9, DPYS, DPYSL5, DSP, DST, DYRK1A, EBF3, EDEM3, EDNRA,
EEF1A2, EHMT1, EIF4H, EIF5A, ELFN1, ELN, ELP1, EP300, ERBB2, ERCC6, ERCC8, ERF, ERMARD, EXT2, FAM13A, FARSB, FBN1, FBXL4, FBXO11, FBXO22, FBXO28, FBXW7, FCSK, FDXR, FEM1B,
FGF12, FGF8, FGFR1, FGFR3, FGFRL1, FKBP6, FLCN, FLNA, FMR1, FOXG1, FOXH1, FOXP2, FZD2, FZR1, GABBR2, GABRA2, GABRA5, GABRB2, GABRD, GABRG2, GALC, GAS1, GBA1, GCLC, GEMIN4,
GLI2, GLRA1, GLRB, GLYCTK, GMNN, GNAS, GNB5, GP1BB, GPHN, GRB10, GRIA1, GRIN1, GRIN2D, GSTM3, GTF2I, GTF2IRD1, GTF2IRD2, H3-3A, H3-3B, H4C5, HCN1, HDAC8, HECTD4, HFE, HIRA,
HIVEP2, HLA-DQA1, HLA-DQB1, HLA-DRB1, HMOX1, HNRNPH1, HNRNPH2, HNRNPK, HRAS, HSPG2, IFT56, IL7R, IPO8, IRF5, ITCH, ITPR1, JMJD1C, JPH1, KAT6A, KAT6B, KCNA2, KCNAB2, KCNB1, KCNC2, KCNH1,
KCNH5, KCNK3, KCNN4, KCNQ2, KCNQ3, KDM6A, KIAA0319L, KIAA0586, KIF1A, KLHL20, KMT2A, KMT2B, KMT2C, KMT2D, KNSTRN, KRAS, LAMA2, LBR, LETM1, LIG3, LIMK1, LMNA, LONP1, LRP5, LRPPRC,
LRRC7, LTBP4, LUZP1, LYRM4, MAB21L1, MAGEL2, MAP1B, MAP2K1, MAP2K2, MAP3K7, MAPK1, MARK2, MAU2, MBD5, MCEE, MDGA2, MECP2, MED12, MED12L, MED16, MED25, MEGF10, MEIS2, MEN1, METTL27,
MGAT2, MID1, MIF, MLXIPL, MMP1, MMP23B, MPV17, MRPS34, MSL3, MSR1, MT-ATP6, MUC5B, MYH11, MYMK, MYO1H, MYT1L, NACC1, NALCN, NCF1, NDUFA13, NECAP1, NEDD4L, NEXMIF, NFIX, NIPBL,
NODAL, NONO, NOS1, NPHS1, NRCAM, NRXN1, NSD1, NSD2, NTRK2, NUP214, NUP54, NUP62, NUS1, OCRL, ORC1, ORC4, ORC6, PACS1, PACS2, PAK1, PAN2, PARN, PARS2, PCGF2, PDHA1,
PDPN, PGM3, PHGDH, PHIP, PHOX2B, PI4KA, PIEZO1, PIEZO2, PIGN, PIGT, PIK3CD, PLCH1, POGZ, POLG, POLG2, POLR2A, POR, PORCN, PPFIA3, PPM1D, PPP2R5C, PPP3CA, PRDM13, PRDM16, PRKCSH,
PRKCZ, PRMT7, PRUNE1, PSAP, PSPH, PTCH1, PUF60, PYCR1, RAD21, RAI1, RARS2, RBSN, RERE, RET, RETREG1, RFC2, RHBDF2, RMP64, RNF125, RNU2-2, RNU4-2, RNU4ATAC, RNU5B-1, RPL10, RREB1,
RRM2B, RTEL1, SALL1, SAMD9, SATB1, SATB2, SCN1A, SCN3A, SCN8A, SCN9A, SEC23A, SEC24C, SEC31A, SEC63, SEMA3E, SEPSECS, SERPINA1, SFTPA1, SFTPA2, SFTPC, SGSM3, SH2B1, SHANK3, SHH, SI,
SIAH1, SIN3A, SIX3, SKI, SLC11A1, SLC12A2, SLC13A5, SLC19A2, SLC1A2, SLC1A4, SLC25A24, SLC25A4, SLC26A9, SLC2A10, SLC35A2, SLC37A4, SLC38A3, SLC46A1, SLC6A14, SLC6A3, SLC6A5, SLC9A3, SLC9A6, SMARCA2, SMC1A,
SMC3, SMC5, SMG9, SNRPB, SON, SOX5, SPEN, SPOP, SPOUT1, SPTAN1, SPTBN4, SPTLC1, SPTLC2, SPTSSA, SRCAP, SRPX2, SSR4, STAC3, STAG1, STAG2, STAT3, STAT6, STIL, STN1, STX1A,
SUCLA2, SUCLG1, SUPT16H, SV2A, SYNGAP1, SYNJ1, SYT1, SZT2, TAF1, TBC1D24, TBL2, TBX1, TBX4, TCEAL1, TCF4, TECPR2, TERC, TERT, TFAP2A, TGFB1, TGIF1, TIMM22, TMEM270, TMEM94, TMTC3,
TOP3A, TRA2B, TRAK1, TRAPPC12, TRIP4, TRMT10C, TRPV6, TSEN15, TSEN2, TSEN34, TSEN54, TSPYL1, TWIST1, TWNK, TYMP, TYMS, UBA5, UBE4B, UFC1, UFD1, UFSP2, UNC13A, USP7, USP9X, VPS35L,
VPS37D, WAC, WARS2, WASHC5, WDR26, WDR83OS, WNK1, YWHAG, YWHAZ, ZBTB18, ZBTB7A, ZIC2, ZMYM3, ZNF699, ZSWIM6
